# 16423883-Table1S

Organism: Homo sapiens
Source: Harmonizome dataset GeneSigDB Published Gene Signatures
Set type: PubMedID
Association: gene-PubMedID associations by PubMedID of publication reporting gene signature
Measurement: association by data aggregation

Genes (233):
AARS1, ABLIM1, ACAT2, ACOT9, ACP1, ACSF3, ACSL4, ADH4, ADSL, ADSS2, AGL, AGXT, AKAP8L, ANAPC2, ANK3, ANKIB1, ANTXR2, ATP6V0E1, ATP6V1C1, ATXN2, AZI2, BPGM, BTG2, BZW2, C11orf58,
C1QTNF1, C6orf136, CA5A, CALB1, CALM2, CALU, CASP1, CASP7, CASP8, CBX4, CCDC90B, CDCA7L, CDKN1A, CDKN1B, CENPV, CHCHD3, CLDN3, CLK1, CLP1, COL15A1, CPSF3, CSNK2A1, CTNNA1, CUX1, CYP7A1,
CYP7B1, DAG1, DAZAP2, DBP, DCAF11, DCLRE1A, DDX1, DIO1, DLST, DNM1L, DSC2, DTD1, EFNA1, EFNB3, EFTUD2, EGR1, EID1, ELK1, ELOVL5, EMP1, ENY2, EPB41, EPRS1, EPS15, ERBB3,
ERCC3, ERCC5, ERMP1, ESRRA, ETFDH, FAAP20, FAM114A2, FAM3C, FBXO21, FBXO8, FGF18, FHOD3, FOS, FUBP1, GCH1, GNPNAT1, GNRHR, GPCPD1, GSTT2, GTF3C4, HAT1, HCCS, HIBCH, HIF1A, HJURP,
HLA-A, IDH3G, IER2, IFIH1, IL13RA1, IL1RN, JUNB, KCNJ1, KIF20A, KNOP1, LAS1L, LECT2, LGR5, LIAS, LIFR, LIMS1, LPIN1, LRRFIP1, LYZ, MAB21L2, MAIP1, MAPK3, MIX23, MKRN1, MPDU1,
MPDZ, MRPL12, MTHFD2, MTM1, MTRES1, MYBL1, MYC, MYCBP2, NAA38, NCAN, NDFIP2, NDUFB3, NELFCD, NFIB, NFIX, NFU1, NGEF, NKIRAS1, NLRX1, NMT1, NOL7, NRP1, OAT, OGT, ORMDL3,
PAG1, PAPSS2, PDCD2, PEG3, PEX19, PIGS, PJA1, PKM, PLBD1, PLCD1, PLXNB2, PMM2, PNPO, POU6F1, PPA2, PPARG, PPFIBP2, PPIF, PPP3CC, PRG2, PRKCE, PRNP, PRPSAP1, PRRG2, PSME3IP1,
PSMG2, PTCRA, PTGDS, PTGES2, RALGPS2, RB1, REG1B, REPS1, RFK, RFPL4A, RMND1, RPF1, RXYLT1, S100A13, SARDH, SC5D, SF3B2, SH3YL1, SLC12A7, SLC23A2, SLC25A10, SLC38A10, SLC41A1, SLC5A6, SLC7A2,
SLC8A1, SMARCA2, SMYD2, SNRPA1, SOS2, SPOCK2, SPP1, SRM, SRSF1, SSR2, STAG2, STAT6, TBC1D24, TEC, THPO, TM7SF3, TMED3, TMEM147, TOM1L1, TOMM70, TOR1B, TPM1, TPMT, TRAPPC12, TRAPPC4,
TUG1, UBE2V2, UQCC3, VBP1, VPS26C, WEE1, WSB1, YIPF5

Study: PMID:16423883
Link: http://genesigdb.org/genesigdb/signaturedetail.jsp?signatureId=16423883-Table1S
